Compound: HERNIARIN
Species: Homo sapiens
Database: Probes & Drugs

Targets (16):
- AKR1B1 (aldo-keto reductase family 1 member B): biochemical pActivity 4.17
- ALDH1A1 (aldehyde dehydrogenase 1 family member A1): biochemical pActivity 4.53
- CA1 (carbonic anhydrase 1): biochemical pActivity 5.23
- CA12 (carbonic anhydrase 12): biochemical pActivity 5.01
- CA13 (carbonic anhydrase 13): biochemical pActivity 5.05
- CA14 (carbonic anhydrase 14): biochemical pActivity 5.05
- CA15: biochemical pActivity 5.08
- CA3 (carbonic anhydrase 3): biochemical pActivity 4.02
- CA4 (carbonic anhydrase 4): biochemical pActivity 5.08
- CA5A (carbonic anhydrase 5A): biochemical pActivity 5.29
- CA6 (carbonic anhydrase 6): biochemical pActivity 5.26
- CA7 (carbonic anhydrase 7): biochemical pActivity 5.62
- CA9 (carbonic anhydrase 9): biochemical pActivity 5.01
- HPGD (15-hydroxyprostaglandin dehydrogenase): biochemical pActivity 4.53
- HSD17B10 (hydroxysteroid 17-beta dehydrogenase 10): biochemical pActivity 4.6
- KDM4E (lysine demethylase 4E): biochemical pActivity 4.53
